larval intersegmental nerve
Drosophila melanogaster, Alliance of Genome Resources curated wild-type expression

Larval nerve found in segments T1-A7 that has two roots, carrying fibers from the neuromere of the nerve and the immediately anterior neuromere (Campos-Ortega and Hartenstein, 1997). It exits the lateral ventral nerve cord in line with the anterior commissure and its proximal region shares a glial sheath with the segmental nerve (Campos-Ortega and Hartenstein, 1997). It extends further dorsally than the segmental nerve, innervating dorsal and lateral groups of muscles and sense organs (Campos-Ortega and Hartenstein, 1997).

Identifier: FBbt:00001997
Synonyms: anterior fascicle; ISN
Parent terms: is a nerve; part of larval peripheral nervous system
Child terms with annotated genes: larval abdominal intersegmental nerve (6)

Genes expressed here (22):
- abd-A (abdominal A): (embryonic stage 16, immunohistochemistry) PMID:1979297
- amn (amnesiac): (third instar larval stage, in situ reporter)
- Ank2 (Ankyrin 2): (embryonic stage 17, immunohistochemistry) PMID:10844021
- arm (armadillo): (embryonic stage 15, immunohistochemistry) PMID:9635189
- CadN (Cadherin-N): (embryonic stage 16, immunohistochemistry) PMID:22542600
- eve (even skipped): (embryonic stage 11, in situ reporter) PMID:12885565; (second instar larval stage, in situ reporter) PMID:12885565; 16 more
- Fas1 (Fasciclin 1): (embryonic stage 16, immunohistochemistry) PMID:3370670; (embryonic stage 15, immunohistochemistry) PMID:3370670; 1 more
- Fas2 (Fasciclin 2): (embryonic stage 15, immunohistochemistry) PMID:1913818; (embryonic stage 14, in situ reporter) PMID:1913818; 5 more
- fra (frazzled): (embryonic stage 15, immunohistochemistry) PMID:8861904
- Gli (Gliotactin): (embryonic stage, immunohistochemistry) PMID:7539719
- l(3)H94 (lethal (3) H94): (first instar larval stage, in situ reporter) PMID:9331349; (third instar larval stage, in situ reporter) PMID:9331349; 2 more
- LanA (Laminin A): (embryonic stage 14, immunohistochemistry) PMID:2808533; (embryonic stage 15, immunohistochemistry) PMID:2808533; 1 more
- LanB1 (LanB1): (embryonic stage 13, immunohistochemistry) PMID:2808533; (embryonic stage 14, immunohistochemistry) PMID:2808533; 1 more
- LanB2 (Laminin B2): (embryonic stage 15, immunohistochemistry) PMID:2808533; (embryonic stage 13, immunohistochemistry) PMID:2808533; 1 more
- Nrg (Neuroglian): (embryonic stage 17, immunohistochemistry) PMID:10844021
- nSyb (neuronal Synaptobrevin): (embryonic stage, immunohistochemistry) PMID:9482790
- Ptp99A (Protein tyrosine phosphatase 99A): (dorsal closure stage, immunohistochemistry) PMID:1657401; (embryonic stage 16, immunohistochemistry) PMID:1657401; 4 more
- Rop (Ras opposite): (third instar larval stage, immunohistochemistry) PMID:7917291; (embryonic stage 16, immunohistochemistry) PMID:7917291; 1 more
- shot (short stop): (embryonic stage, immunohistochemistry) PMID:10648715
- SrpRalpha (Signal recognition particle receptor alpha): (embryonic stage 16, immunohistochemistry) PMID:8360279; (embryonic stage 17, immunohistochemistry) PMID:8360279
- stan (starry night): (embryonic stage 14, immunohistochemistry) PMID:19146847; (embryonic stage 15, immunohistochemistry) PMID:19146847; 2 more
- unc-5 (unc-5): (embryonic stage 16, immunohistochemistry) PMID:11719202; (embryonic stage 17, immunohistochemistry) PMID:11719202

Further genes annotated to more specific terms (3):
gsb-n, tj, trol
